Gene list: histone H4K16 acetyltransferase activity
Species: Homo sapiens
Database: Harmonizome dataset GO Molecular Function Annotations 2023
Description: Catalysis of the reaction: acetyl-CoA + histone H4 L-lysine (position 16) = CoA + histone H4 N6-acetyl-L-lysine (position 16). This reaction represents the addition of an acetyl group to the lysine at position 16 of histone H4. (Gene Ontology, GO_0046972)
Link: http://amigo.geneontology.org/amigo/term/GO:0046972
Set type: molecular function
Association: gene-molecular function associations from curated gene annotations
Measurement: association by literature curation

Genes (9):
- ING3 (inhibitor of growth family member 3)
- ING4 (inhibitor of growth family member 4)
- JADE1 (jade family PHD finger 1)
- JADE2 (jade family PHD finger 2)
- KAT5 (lysine acetyltransferase 5)
- KAT6A (lysine acetyltransferase 6A)
- KAT7 (lysine acetyltransferase 7)
- KAT8 (lysine acetyltransferase 8)
- MSL3 (MSL complex subunit 3)
